Organism: Canis lupus familiaris
Source: Gene Ontology annotations
Aspect: biological process
Evidence codes: IBA biological aspect of ancestor; IEA electronic annotation

Genes annotated directly (2):
- CLEC12B (C-type lectin domain family 12 member B): involved in, IBA; IEA
- LOC106557878 (uncharacterized LOC106557878): involved in, IEA

GO term: natural killer cell inhibitory signaling pathway
The series of molecular signals initiated by an extracellular ligand binding to a receptor on the surface of a natural killer cell capable of inhibiting an immune effector process contributing to an immune response.
Identifier: GO:0002769
Synonyms: natural killer cell inhibitory signalling pathway; NK cell inhibitory signaling pathway
Parent terms: is a immune response-inhibiting cell surface receptor signaling pathway
